Organism: Xenopus tropicalis
Source: Gene Ontology annotations
Aspect: biological process
Evidence codes: IBA biological aspect of ancestor; IEA electronic annotation

Genes annotated directly (2):
- parg (poly(ADP-ribose) glycohydrolase): acts upstream of or within, IEA | involved in, IBA
- usp1 (ubiquitin specific peptidase 1): acts upstream of or within, IEA

Further genes annotated to more specific terms (42):
abraxas1, actl6a, babam1, babam2, brcc3, cgas, cyren, dek, eya1, eya2, eya3, eya4, fam168a, fancb, fignl1, foxm1, hdgfl2, helb, klhl15, LOC100497907, LOC101732237, LOC105947450, LOC116408313, parpbp, plk1,
polq, ppp4r3a, ppp4r3b, prmt1, rmi2, rnf126, rnf168, rnf8, rtel1, shld2, skp2, slf1, tex15, tp53bp1, uimc1, wdr48, znf365

GO term: regulation of DNA repair
Any process that modulates the frequency, rate or extent of DNA repair.
Identifier: GO:0006282
Parent terms: is a regulation of DNA metabolic process; is a regulation of cellular response to stress
Regulates: regulates DNA repair
Child terms with annotated genes: negative regulation of DNA repair (13); positive regulation of DNA repair (23); regulation of base-excision repair (1); regulation of double-strand break repair (29)
